horizontal nucleus of the diagonal band
Mus musculus (genes given as human orthologs), Harmonizome dataset Allen Brain Atlas Adult Mouse Brain Tissue Gene Expression Profiles

Set type: tissue
Association: gene-tissue associations by differential expression of gene across tissues
Measurement: gene expression by in situ hybridization

High expression (613):
PTPN13, PAPOLB, RFC1, GNAI3, LMO1, EPPIN, TSPAN7, FGD6, NFKBIZ, PSAPL1, SPATA9, CMTM7, UBE3D, RIOK2, RBPMS, TEPSIN, TWSG1, SYDE2, CEP192, SLC39A2, MAP2, CNPY3, FAM20A, WDR37, ARF6,
CHAD, DLX4, ANKMY1, BOLL, UBE2L6, NANOS1, CCRL2, SEC14L3, IDH1, RGS18, LHX6, TRIM26, CLDN8, UBE4A, HNMT, TMEM65, EAF2, ATF4, CPLX4, SLC25A32, IAPP, HFM1, QPCT, LMCD1, MGAT1,
POLR3D, RNF151, PRSS46P, BCO1, DEPP1, TNFRSF17, UNG, METTL22, HHIPL1, VWC2L, TMEM213, FCGR2A, ALDH1L2, RNASEH2C, CCDC81, MYL6B, TRIM50, PDIA2, GNMT, CDK4, SPRYD4, PRELID3B, NOP14, LCMT1, CPA2,
IFIT1B, POLR1G, NPM2, HNRNPC, SSTR1, H2AC15, FABP1, EYA2, MRPL37, DENND10, ITGAL, ZDHHC4, KIF18A, DCBLD1, PSMD10, NEK5, FLRT1, SCP2, TAP2, NGRN, PRRG2, ENTPD1, HAUS4, COL9A2, ELFN1,
RHEBL1, MICOS13, PABPC4, DRD3, CREM, FAABTP, SLC28A3, CD274, ZNF672, BUD23, SV2A, S100A5, IL12B, SLC15A2, SLPI, SNX20, CDK15, ATAT1, HIRIP3, COX15, PAFAH2, KDF1, MRO, SPATA6, RPAP2,
SGCA, PSMC3IP, STAR, YRDC, ACSL5, DNAI1, TASP1, CENPT, BIK, ZPR1, ASPN, SFTPD, RALGPS2, OBP2B, PAH, DPEP1, LHFPL4, UFSP1, CCNB1, CCDC182, PFKM, ITGA2, RMI1, WWC2, DDIT4L,
MAGT1, GPATCH2, NOG, SSBP2, SDK1, SUSD5, RAB3B, ACTL7A, PARP3, NGFR, POLD1, TMEM79, VAMP8, VWA1, RUBCNL, HEY1, CWC15, PDE6A, ROM1, DCPH1, FIS1, PAFAH1B2, RWDD2B, KDM8, ARHGEF18,
AIF1L, MEP1A, DCAF17, EDN1, PEBP4, FSTL5, BTNL9, SGCD, AMACR, BPIFA1, APOF, ANKRD11, ATXN10, ATXN7L2, YIPF4, SLC5A2, CGA, PAN3, ERN1, EXOC6, RIT1, ZG16, TDRD3, MED7, GBP4,
LUC7L, NDUFA5, NATD1, SLAMF9, OSTM1, UQCRC1, DNAAF11, STAMBPL1, STMN3, NUDCD2, NAT1, NTMT1, CWC27, CSN3, CHD3, ETF1, MRPL46, OCM, SH3YL1, FBXL4, APPBP2, HRAS, TCF21, SLC25A30, TTC29,
ENOX2, CLDN6, PDE10A, CST7, EZR, HTR3B, TRIM21, CYP27B1, NCAM2, COX7A2L, NR2F2, CDX1, HPSE2, MCM4, KLHL41, B3GALNT1, NDRG4, CHRNA2, AGPAT1, GSTA3, ANKRD49, EPX, DYNLT1, FASLG, BPIFB1,
SNX25, MYPN, MAGEB16, SMIM8, DNAJB11, SREBF2, CISD2, SLC44A4, BROX, MRPS18B, EXOSC3, EPB41L5, DDB2, PPP4C, SLC3A1, SCN2B, KATNBL1, BTN1A1, RPL18A, CCDC106, OAZ1, RNF122, KYAT1, TMEM38B, ARHGDIB,
PIK3C2A, DDX52, STK11IP, WDPCP, GUCA2A, C19orf47, PRCC, PHF12, CLN3, SEMA4B, NUPR1, HSD17B2, CD5, SNIP1, FLJ22184, TMEM253, CCDC77, PNPLA1, COX10, GAD2, CBY2, CPXM2, LENEP, D2HGDH, TM9SF2,
RAD54L2, SLC28A2, FSAF1, ADH7, C2, MYOZ1, LZIC, TCF7L1, ARAF, RFC3, AREG, RANGAP1, PTGR1, EPHA6, ZMAT5, ANXA13, MOSPD1, IL4, PLEKHF1, CMSS1, INSYN2A, INPP5D, DNASE1L3, FMO1, AFG3L2,
EXOC3, TSSK4, TXNRD3, GTF3C5, LMTK3, RTBDN, LAP3, MSANTD3, TFAP2C, DERA, LMBR1L, CREB3, NUDT1, CCDC9B, HMG20B, AZGP1, AVP, MRPL21, KLK8, ZNF592, HFE, CBX5, SMARCD3, PPP1R2, MRPL44,
NT5DC2, RAD51AP1, ZNF787, NEU3, TCF15, RBM17, KLHL5, SPIRE2, INSRR, HOXC11, PADI4, SLC4A11, SARDH, ZNF513, C1orf174, USP13, FUNDC2, NTRK1, ZBED3, SMG5, NAPRT, SGCE, CD53, G3BP1, G3BP2,
METTL21A, KATNIP, ARCN1, CBX2, SPP2, WDR62, TMEM125, TMCO6, AP4B1, PWP1, MALT1, TXN2, LCN12, MN1, SYF2, CDC42EP2, EIF6, CEACAM19, SYNGR3, FPGS, SIGLEC10, CLSTN3, TRAPPC2, CBX7, AAR2,
TAL2, NDC1, NSMCE3, GET3, NME3, LAMB2, MPG, DHRS7C, TOR4A, LENG1, LRRC42, SCARA5, GARRE1, GTF2A2, AMHR2, PRKAB1, SLC4A1, SALL1, OAS1, RGS9, GORAB, ARL13B, RALA, FBLIM1, CDC73,
CYP1B1, AGPAT5, MPHOSPH9, CHIA, RPS13, NMI, DUOXA1, GDNF, SLC6A15, SLC66A1, SNU13, ZXDC, CDK2, MFAP4, CDK20, EVL, CXCL13, TRPT1, LEFTY1, RPS6KA4, CTNNAL1, WBP4, POU2AF1, BFSP2, BHLHA15,
SAP30L, REEP6, PDC, OTUD7B, FBXO8, PTP4A1, YWHAB, GATB, GMDS, BET1, UBE2F, FSCN3, SKA2, IFFO2, SH3RF2, ERLIN2, MPDU1, IGF2BP3, MEPCE, METTL14, IGBP1, SPTLC1, KCNB2, NDUFV2, PHF23,
PPP2CA, GIN1, ATP6V0A4, OSBP, SPATA16, CYP2F1, RSPO4, TNNI1, RNF34, POLDIP2, ATP6V0B, H1-3, CYP11A1, RETREG1, VPS37A, STKLD1, RAB7B, ADPGK, CRABP2, AOX1, UBA1, C19orf25, GAREM2, VLDLR, STYXL1,
SECTM1, MORN3, CD226, MATN4, MFNG, UHRF1, CD163, HAUS8, SLC34A3, AQP7, BTG3, MAIP1, COL9A1, PWWP2B, RRP36, SBNO2, ZNF354A, CRELD2, NFYB, OR8I2, MRPS16, MPST, DCT, ANKK1, ZNF444,
GDF2, C1orf35, GFRA3, CRIPTO, CCL22, GPX7, PHKA1, RAB39A, RABL3, POLR3B, CDC20, ZNF3, MTHFD2, SCLY, PGLYRP1, SESN2, ZFAND5, IFRD2, ANKRD42, BEND5, NCOA4, LRRC58, GCDH, CUL2, GAD1,
AZIN1, SLC6A1, HGFAC, ISOC1, GGT1, SMPD2, DCXR, CAV1, FFAR3, IL17B, CYP4A22, PTPN23, GARIN1B, MBD3, RNASEK, RIOK1, TMEM101, PLSCR1, TAFA3, GTF2E2, NANP, STK33, STN1, UBE2T, SVBP,
SERP1, PDZK1, NCAPH, HSPB8, ENO4, GNGT1, CEND1, PLEKHA1, STIL, SLC32A1, TADA2A, ETFDH, CABYR, ARMH1, PKM, CFAP206, PFKP, ISLR, GTF2F2, FOXM1, NPHP1, ARL13A, BAIAP2L1, VWA5A, ING4,
DRAP1, PMEL, HOXD3, IGF2, APLF, LAMB3, PACRGL, XXYLT1, GPN2, NFATC2, TSKS, TRIM38, HEATR6

Low expression (667):
FOLR1, BRDT, C9orf40, PID1, NCAPG, SCRT2, PSME3, GPAM, PLXDC1, IBA57, FAM217A, VPS13B, SLC11A1, BBS1, TBC1D1, SDCBP, DNAH11, SPATC1L, COA4, SELENON, CBX8, ERCC6L, FAM234A, OTOG, UQCR11,
ADGRG4, UBL4A, ZBTB4, ERI1, EXPH5, HEATR5A, TXNDC2, ZNF846, WWC1, TYW2, ORAI2, TMEM150C, SERPINA11, IGF2R, COL5A3, LRRC36, EML1, IFNGR1, GREB1L, INTS11, RABGAP1, MRPL41, MYO9B, IL36A, LCP2,
RNF224, NAP1L3, CEP128, NUP133, IL11RA, NPVF, CBLN3, AMN, DYDC2, ABL1, RIMS4, RTF1, CYP2C9, KATNB1, NBEAL2, GHDC, NAT8B, LIG3, TFAM, FGF13, ITCH, GLUD1, LAPTM4A, SERPINB12, KANSL1L,
KIAA1614, ZFTA, INHBB, FBXL17, MIER3, PUS7L, ZCCHC17, WWOX, KL, CEP20, CASP16P, OPN1SW, COQ4, FAM107A, CXorf65, WDR33, TRIM8, PIK3CB, COL27A1, VIT, NTRK3, ATP6V1G2, HEXD, REG3A, SLC46A2,
GM2A, SCML4, ZNF786, KIFAP3, STYXL2, TMPRSS11E, CCNJ, KRT6B, UBXN11, SOX5, GLS, SZRD1, ELAVL1, NOL4, NR3C2, KANK3, TMTC3, MICALL1, HPS4, UBE2C, RHBDF1, ARL8B, CTLA4, ANXA11, BMAL1,
ADAMTS3, NUP153, CLOCK, MAP2K2, ADAMTSL2, PTCHD3, NPAS4, TNPO3, VIPR2, CLEC11A, ADGRV1, HNRNPF, FECH, PTER, ZBTB6, CMTM2, MARCHF3, PCDHGA2, RAB3D, DARS2, KLRB1, DDX42, USP36, ERG, PCNX3,
RCL1, KLHL14, RHOJ, LIMCH1, DCDC1, ACADM, OSTN, SETDB1, RDH14, SLC16A9, A4GALT, MARK1, SV2B, POLR2A, TRIM3, THY1, SLC39A9, CIAO2A, TC2N, ADAM19, SRSF10, DAND5, USP49, ZPLD1, SLC22A15,
TMCC2, CAMTA2, TMEM229A, SLC22A4, WDTC1, ARMC10, CNST, TBC1D12, DCAKD, DMAC2L, GPATCH2L, DAP3, KCNH7, SETX, PRDM5, GPR35, OR52D1, ZNF595, EFTUD2, SNX30, SPMIP9, SPOPL, ABTB1, DDX3X, KCNK10,
IQCF5, RPP40, TBCE, XKR8, MYBPC1, CRACR2B, TGIF2LX, TMT1A, INA, ELP4, SPAG16, EP300, GPRC6A, CRNKL1, KIF21B, GAL3ST2, HPGD, ARHGAP33, COG5, OTOP2, HAO2, KIAA2013, SS18, RILP, ZNF395,
PFKL, ZNF519, GPM6A, SNN, CXCL3, LTN1, KCNQ2, SMG1, PMM2, MYOF, HELB, PRDM6, ANKRD35, TNFAIP2, OIT3, COIL, RING1, MTUS2, ITGB5, GOLGA1, MOCS3, VPS50, JRKL, FGF17, RWDD3,
CCDC116, SNAPC3, PCLAF, MED24, PCID2, NARS1, PSD4, NKPD1, CRIM1, UBE4B, NUDT14, TMEM25, PALM2AKAP2, TTC19, RAB33B, STK25, PLA2G5, LIPF, TBX22, ADAMTS2, SSNA1, MYD88, FRRS1L, NRN1, VAX2,
RRM1, CCR6, UBTD2, WDR77, TBX10, IFT46, CDH23, SH2D7, GPR176, SIK3, SMCO1, AKR7A2, VGLL1, ACOT4, TARDBP, WASHC4, FPGT, SEPTIN7, SLC1A2, POLR2K, STON2, H2BW2, STAG1, ZNF652, HAT1,
LOC102723899, C4orf17, TYSND1, TESK1, RNF222, COBLL1, DUS4L, MXD1, FRAT2, SNRPD3, RUVBL2, PCDHGB4, PTPRM, UXT, AHDC1, ZNF639, PRPF40B, AIFM3, CFAP58, SLC12A4, ZFP3, ATP9B, ZNF454, PLCXD3, GASK1A,
PSME3IP1, TSGA10, TM7SF3, TFCP2L1, SLCO6A1, DMXL1, ZNF142, CNTLN, ARHGEF37, RALGAPA1, TENT5D, DECR2, MTHFD2L, CIBAR1, NMRK2, HP, ZSWIM7, CENPK, LRRC71, BSDC1, MTCH2, SLC25A29, ACMSD, TARBP2, SLC35E3,
INSYN1, LMO4, ACO2, MNT, PIN4, CHM, TAF11, NEURL1, PCM1, ZNF729, KCNJ3, HUS1B, MRPL17, PCNA, PNN, ADAM15, PGC, TUBD1, SAE1, GSC, ZC3H7B, ZEB2, EIF4A2, XRRA1, ZDHHC16,
F2R, ACSL1, ODF2, CD34, RAB10, KITLG, MTREX, MAPK13, DNAI2, GCC1, GML, RALGAPB, FOXK2, CCDC97, ABLIM1, MAPKAPK3, KCNJ6, CCDC90B, C5orf63, TULP3, SLC7A7, CDON, CLDN9, RNASE11, TEX44,
HACD1, CRKL, BCL2A1, GRM8, PIGO, SLC16A5, TBCK, ANKH, PKD2L2, ARMCX5, ATP4A, SPIN4, BCAS1, GPR183, ESYT3, LRWD1, H1-0, MAPK1, RNF43, EHD2, ZDHHC21, NPHP4, CTDP1, LINGO1, PLXNB3,
RIPK2, TOM1L2, ZDHHC5, INS, ZNF567, HAS2, TMEM61, CCDC138, SAT2, ITPRIP, MYLK3, RUFY1, CCDC38, VPS36, CHERP, GTPBP2, IGFBP5, DYRK2, JMJD1C, NT5DC3, DAB2, SRPK2, SNTA1, PDE3B, FAM174A,
PTPRA, EHMT1, PAX7, ZC3H12A, HMGCL, BBOF1, CYP2C18, HOXD8, RAD1, HIF1AN, DOK4, CABLES1, FAP, MORC2, MAP4K5, HKDC1, HMX3, ZCCHC3, SMNDC1, EMC10, EPB41L4A, DHX34, FAAH, SLCO2A1, VGLL4,
GSC2, MARS2, CHRD, MITD1, FBXO31, HECW1, LYPD5, IMPG2, SLC71A1, ZNF641, INCENP, MGAT3, MFSD12, CDC7, EXOC5, PIGH, PRLR, AARD, UBE3C, SYBU, DPP4, UGT2A1, DIPK1C, PHC3, TMOD4,
MGAT5B, CBFB, CORO2B, TAS2R42, ABRAXAS2, ZBTB42, ADRM1, AKAP13, EGFLAM, MARCHF11, ELP1, SMTNL2, SPMAP1, MEDAG, SYNE1, CRK, TPGS2, FTMT, CSGALNACT1, HIGD1B, GRM2, SPEN, TERF2, NPAT, FSIP2,
SLC5A8, SMAGP, H3C8, TIAL1, STARD10, AQP11, LRP8, RASSF6, TRIM65, GALC, RORA, MYF5, ONECUT1, CLK1, NOCT, TOMM22, MEX3A, NEIL1, FYTTD1, PRORP, HYCC1, RAB26, LRRC59, MYEF2, SNX32,
RALB, SEMA3G, ASB5, PLA2G7, MIPOL1, GPR180, BEST1, LHX1, RFX6, IGF1, NDUFA1, HOXC4, SRARP, RAB1A, SLC20A2, ENDOG, STAP2, METRN, TTLL7, TMEM139, FZD2, CCDC66, TM4SF20, PPDPF, CDC25B,
FOXC1, HMBS, TLN2, ALAS2, TRIM6-TRIM34, SSBP3, TMEM86B, B4GALT4, NFE2L1, HSD11B1, NUP210, GPAT3, SHE, DTX4, GNG12, TCF19, MLF1, RPP14, PORCN, HSPBAP1, PSMD14, DNASE1L1, COPS5, FAM81B, VEPH1,
SIPA1L3, MVB12B, ATG5, PCDH10, ING5, BGN, SPATA22, DRC10, HOXB4, THEM4, KRT16, RUSF1, ZNF407, CYB5R2, SERPINA7, PTPRB, BCCIP, MTRFR, DIP2C, CD14, PACSIN3, LY6D, TET2, PIGB, CNOT9,
SMC2, KPNA4, SMOC2, PURG, RAD23B, PLK5, MAPK1IP1L, ATP8B2, CXCR4, XCR1, BHLHE40, ELK1, KLC1, ARFIP1, CCNL1, TBC1D19, HERPUD2, DTD2, LGR4, AKAP8, BOLA1, S100A4, HIPK3, WFIKKN2, EIF2S2,
TFDP1, CIMAP1A, AP3B1, NEMP2, DARS1, SLC35B1, DIS3L2, DSP, SCGB1A1, CBFA2T2, CCDC175, MAGEH1, FBXO11, RGS19, MYB, LSM14B, CCAR2
